SOHLH1 (spermatogenesis and oogenesis specific basic helix-loop-helix 1)
Homo sapiens, ChEA3, ARCHS4 co-expression library

Content: the 300 genes whose expression follows the factor's most closely across public RNA-seq samples

Co-expressed genes (300):
ZPBP, IL1RAPL2, DAZ4, TGIF2LX, CDY1, PRYP4, XKRY, CDY2A, H2BW1, TBL1YP1, XKRYP7, BPY2, BPY2B, BPY2C, TACR3, PRYP3, MAGEA9B, PNMA8B, LHCGR, GRIN1, KCNJ4, PACSIN1, CAMK2A, SNCB, IL36A,
SYN1, SLC17A7, RXFP2, CFTRP3, KCNT1, LYNX1, DNM1, MAP1LC3A, TPPP, CPLX1, CA11, PRKAR1B, CEND1, FAM163B, NOXRED1, BRSK1, KCNJ9, PHYHIP, LRGUK, NME2P1, NRGN, FAIM2, HAPLN4, ARGFX, OLFM1,
PHF24, SLC6A17, SULT4A1, CYP21A1P, PSD, UNC5A, NGEF, CHRM1, CATSPER4, LGI3, ASPNAT, CATSPER3, KCNH3, SYN2, IL1R2, SNPH, ATP2B3, STX1B, DDN, SLC12A5, KNDC1, JPH3, RUNDC3A, ATP1A3, RBFOX1,
PPP2R2C, MAPK8IP2, ANKRD24, ADGRB2, SYNGR1, NCS1, NPTXR, KIF5A, FBXL16, IL18R1, ADAM11, MAP1A, CHD5, CAMK2B, MGAT5B, IQSEC3, TSSK4, RPH3A, CPLX2, TMEM59L, TMEM151B, SYP, ADCY10, B3GAT1, KIF1A,
VAMP2, SCAMP5, DLG4, PIWIL1, KCNQ2, ARHGDIG, RAB3A, CASKIN1, CREG2, LMTK3, NYAP1, DIRAS1, PNMA3, RIMS3, MAP3K10, KCNS1, CACNG3, CALM3, MAPK8IP1, ADGRB1, GABRD, NCDN, CDK5R2, CNTNAP1, SEPTIN5,
COBL, TBL1Y, RAB6B, NDRG4, TTBK1, HCN2, SPTBN4, SV2A, PDZD4, BSN, SMIM10L2A, SLC8A2, ADGRL1, CHST1, JPH4, LRTM2, CABP1, AK5, PIANP, PALM, NRXN2, SCN2B, STXBP1, SRCIN1, TGIF2LY,
GNAO1, LRRC4B, DGKZ, MPPED1, DMRT1, CLIP3, UNC13A, HPCAL4, SYNGR3, SHBG, SHANK1, ARHGEF4, CHN1, CAMKK1, TMEM151A, TIMD4, IL23A, PPFIA3, CLSTN3, PTBP1, CAMK2N1, ATP2B2, BRSK2, IQSEC2, CLSTN1,
LMTK1, AGAP2, SMIM10L2B, CDH22, AIM2, MAPRE3, CT55, CSMD1, PDXP, RBFOX3, MAPK8IP3, PRRT2, GABBR2, PNCK, PDE2A, STMN3, SLC6A7, MTURN, FBXO41, PAQR6, MAPT, HPRT1, SYT7, SLC25A23, KIAA0513,
SNAP25, DLGAP3, IL1RAPL1, NAPB, KCNA2, PIP5K1C, LINGO1, GABBR1, FAM131B, MAP7D2, PITPNM3, PIWIL3, IQSEC1, STX1A, APLP1, PIWIL2, GALNT9, PRKCG, CADM3, IDS, RAPGEF4, EXTL1, MOBP, RUNX3, AURKC,
DLGAP1, CRACDL, GALNT17, DDX25, KIFC2, SLC26A8, SV2B, SNAP91, DOCK3, NSMF, EPB41L1, RASGRF1, ABR, VSTM2B, ARHGEF25, KIF3C, MAPK11, HRH3, RBMXP2, CATSPER1, MBP, DUSP8, PI4KA, ABCA2, GAS7,
ADCY1, TMEM130, VSNL1, TUBB4A, ASPHD1, FHL5, GUSB, TAFA5, MGAT3, SPTBN2, GDI1, ZNF365, ASCL1, ELFN2, CNKSR2, RAP1GAP, PNMA6A, TAF7L, RIMS4, TOM1L2, SLC30A3, DNAJB2, KLHL10, TOLLIP, RPS4Y2,
CAMKV, HPCA, KLC2, TMEM179, CACNG7, ITPKA, SCN2A, TCEAL6, CAMKK2, APBB1, ATG16L1, SCN1B, RHOXF1, RNF208, NDRG2, HSFY2, NAP1L2, CTXN1, ATP13A2, PLCB1, PKD1, SLC25A22, SYT1, CRTC1, SOWAHA
